Organism: Mus musculus
Source: Gene Ontology annotations
Aspect: cellular component
Evidence codes: IDA direct assay; IEA electronic annotation; ISO sequence orthology; ISS sequence or structural similarity

Genes annotated directly (11):
- Slc1a2 (solute carrier family 1 (glial high affinity glutamate transporter), member 2): located in, IDA (part of neuron; part of spinal cord marginal layer) PMID:9671661
- Chrna7 (cholinergic receptor, nicotinic, alpha polypeptide 7): located in, IDA (part of sensory neuron) PMID:18458158
- Sptbn1 (spectrin beta, non-erythrocytic 1): located in, IDA PMID:21966409
- Cntnap2 (contactin associated protein-like 2): located in, ISS; ISO
- Robo1 (roundabout guidance receptor 1): located in, IDA (part of commissural neuron; part of spinal cord) PMID:15084255; IEA
- Robo2 (roundabout guidance receptor 2): located in, IDA (part of commissural neuron; part of spinal cord) PMID:15084255; IEA
- Epb41l3 (erythrocyte membrane protein band 4.1 like 3): colocalizes with, IDA PMID:21966409
- Mapk8ip3 (mitogen-activated protein kinase 8 interacting protein 3): located in, IDA (part of CNS neuron (sensu Vertebrata); part of cerebellar cortex) PMID:16606357
- Kcnc1 (potassium voltage gated channel, Shaw-related subfamily, member 1): located in, IDA PMID:18682278
- Kcnc3 (potassium voltage gated channel, Shaw-related subfamily, member 3): located in, IDA PMID:18682278
- Thy1 (thymus cell antigen 1, theta): located in, ISS; ISO

Genes annotated directly: located in, ISO; IEA (4):
- Adora1 (adenosine A1 receptor)
- Adora2a (adenosine A2a receptor)
- Gabbr1 (gamma-aminobutyric acid type B receptor subunit 1)
- Kcnj11 (potassium inwardly rectifying channel, subfamily J, member 11)

Genes annotated directly: located in, ISO (6):
- Ank1 (ankyrin 1, erythroid)
- Kcnc2 (potassium voltage gated channel, Shaw-related subfamily, member 2)
- Kcnh1 (potassium voltage-gated channel, subfamily H (eag-related), member 1)
- Atp1a3 (ATPase, Na+/K+ transporting, alpha 3 polypeptide)
- Mapt (microtubule-associated protein tau)
- Myo1d (myosin ID)

GO term: axolemma
The portion of the plasma membrane surrounding an axon; it is a specialized trilaminar random mosaic of protein molecules floating within a fluid matrix of highly mobile phospholipid molecules, 7-8 nm in thickness.
Identifier: GO:0030673
Synonyms: axonal membrane
Parent terms: is a neuron projection membrane; part of main axon
